Organism: Mus musculus
Source: Enrichr library ChEA 2022
Set type: target genes near binding peaks of a transcription factor in ChIP experiments
Resource: https://maayanlab.cloud/chea3/

Genes (2451):
Aaas, Aacs, Aars2, Aasdh, Aasdhppt, Aatf, Aatk, Abcb11, Abcb4, Abcb8, Abcb9, Abce1, Abcf1, Abcf2, Abcg1, Abcg2, Abhd1, Abhd12, Abhd5, Abhd8, Abi2, Ablim1, Ablim2, Abr, Abt1,
Abtb1, Abtb2, Acaca, Acacb, Acad9, Acap2, Acbd4, Acly, Aco2, Acox3, Acss1, Actb, Actg1, Actr1a, Actr1b, Actr3, Actr3b, Actr5, Actr6, Acvr1b, Acvrl1, Adamts17, Adamts2, Adamts20, Adamts3,
Adamts5, Adar, Adck2, Adck5, Adipor1, Adnp, Adnp2, Ado, Adpgk, Adra1d, Afap1, Afap1l2, Aftph, Agap1, Agap3, Agbl5, Agfg2, Agpat4, Agtpbp1, Ahcy, Ahcyl1, Ahi1, Ahnak, Aimp2, Aip,
Akap1, Akap9, Akirin1, Aktip, Alad, Alcam, Aldh18a1, Aldh3a1, Aldh3a2, Aldh6a1, Alg10, Alk, Alkbh3, Alkbh5, Als2, Amacr, Amd1, Amdhd2, Amn1, Amotl2, Anapc11, Anapc2, Anapc4, Ankfn1, Ankhd1,
Ankrd11, Ankrd13b, Ankrd13c, Ankrd17, Ankrd33b, Ankrd40, Ankrd48, Ankrd54, Ankrd9, Ano1, Ano2, Ano6, Anp32e, Anxa6, Ap1g1, Ap2a1, Ap2b1, Ap2m1, Aplf, Aplp2, Apoa1, Appbp2, Aptx, Aqp5, Arap1,
Arb2a, Arf1, Arf3, Arf4, Arf6, Arfgap1, Arfgap2, Arfgap3, Arfgef1, Arhgap11a, Arhgap21, Arhgap28, Arhgap8, Arhgdia, Arhgef17, Arhgef7, Arhgef9, Arid5a, Arih1, Arl1, Arl2, Arl4c, Arl4d, Arl5b, Arpc4,
Arrdc1, Dok1, Asah1, Asap1, Asb1, Asph, Asphd1, Asphd2, Aspm, Astl, Atad1, Atad2, Atad2b, Atcay, Ate1, Atf1, Atf2, Atf4, Atf6b, Atf7, Atg12, Atg16l1, Atg16l2, Atg2a, Atg7,
Atg9b, Atl2, Atl3, Atp1b2, Atp2a3, Atp2b1, Atp2b2, Atp6v0c, Atp8a2, Atp9b, Atpaf2, Atrip, Atrn, Atrnl1, Atxn1l, Atxn7l3, Avpi1, Axin1, Azin1, B2m, B3gat2, B3gnt2, B4galnt2, B4galnt4, B4galt3,
B4galt7, Bach2, Bahcc1, Baiap2l1, Banp, Bbc3, Bbs5, Bcas3, Bcat2, Bcl10, Bcl2, Bcl2l13, Bcl6b, Bcr, Bcs1l, Bdnf, Bdp1, Becn1, Bet1, Bicd2, Birc5, Blvra, Bmf, Bmp2k, Bmp7,
Bnip3l, Bod1, Bola3, Bop1, Braf, Brca1, Brca2, Brd1, Brd2, Brf1, Brms1, Brpf1, Bsg, Btaf1, Btbd9, Btf3, Btg1, Btg2, Btrc, Bub1b, Bzw1, C1d, C1galt1, C3, Cacna1a,
Cacna1i, Cacna1s, Cacnb3, Cacng2, Cacng3, Cacybp, Cad, Cadm3, Cadps2, Calcoco1, Calm2, Calr, Calu, Camkk1, Camsap1, Camta1, Camta2, Cant1, Canx, Capg, Card10, Casc3, Casp2, Casp3, Casp8ap2,
Cass4, Casz1, Cbfa2t2, Cbl, Cbr4, Cbx5, Cbx8, Ccdc124, Ccdc134, Ccdc137, Ccdc138, Ccdc28a, Ccdc3, Ccdc34, Ccdc47, Ccdc59, Ccdc86, Ccdc88a, Ccdc9, Ccdc93, Ccin, Ccm2, Ccna2, Ccnc, Ccnd3,
Ccne1, Ccnf, Ccng1, Ccni, Ccnj, Ccnk, Ccnl1, Ccnl2, Ccnt1, Ccnt2, Cct2, Cct3, Cct4, Cct6b, Cd164, Cd2ap, Cd2bp2, Cdadc1, Cdc14b, Cdc34, Cdc37l1, Cdc42, Cdc42ep1, Cdc42ep4, Cdc50a,
Cdc5l, Cdc6, Cdh10, Cdh13, Cdh22, Cdh23, Cdh4, Cdk10, Cdk2ap2, Cdk3, Cdk5, Cdk5rap3, Cdkl2, Cdkn1a, Cdkn3, Cdnf, Cebpb, Cebpg, Cebpz, Celsr3, Cenpe, Cenpm, Cenpn, Cenpq, Cep135,
Cep55, Cep57, Cep72, Cep78, Cerk, Cfdp1, Cggbp1, Ch25h, Chac1, Chd1, Chd2, Chga, Chgb, Chid1, Chka, Chkb, Chmp1b, Chmp4b, Chmp5, Chmp7, Chrac1, Chst12, Chuk, Ciao1, Ciapin1,
Cib4, Cic, Cirbp, Cirsr, Cisd2, Clasp1, Clasp2, Clcf1, Clcn3, Clcnka, Clcnkb, Cldnd1, Clip1, Clk1, Clk4, Cln8, Clpb, Clptm1l, Cltc, Cmtm3, Cmtm6, Cnbp, Cnfn, Cnga3, Cnksr3,
Cnn1, Cnnm1, Cnnm2, Cnot1, Cnot10, Cnot7, Cnpy3, Cntnap2, Cntrob, Cobl, Cog1, Col13a1, Col15a1, Col17a1, Col5a1, Col9a3, Copg2, Cops5, Cops8, Copz1, Coq10b, Coq2, Coq5, Coq7, Coro1c,
Coro2a, Coro6, Coro7, Cox10, Cox18, Cox6a1, Cox7a2l, Cox8a, Cpeb3, Cpne1, Cpne8, Cpsf1, Cpsf6, Cpsf7, Cpt1a, Cpz, Creb1, Creb3l1, Creb3l2, Crebzf, Creld1, Crem, Crhr1, Crhr2, Crk,
Crkl, Crlf2, Crmp1, Crocc, Crtac1, Crtc2, Cry2, Crybb1, Csde1, Cse1l, Csf2ra, Csnk1d, Csnk1e, Csnk1g2, Csrnp2, Csrp1, Cstf3, Ctbp1, Ctbp2, Ctcfl, Ctdsp2, Ctf1, Ctnnd2, Ctns, Ctsl,
Ctsz, Cttnbp2nl, Cuedc1, Cuedc2, Cux2, Cwf19l1, Cxcl11, Cxcl5, Cxxc1, Cyb5r3, Cyb5r4, Cyth1, Cyth2, Cyth3, D2hgdh, Dact3, Dalrd3, Dapk3, Daxx, Dbnl, Dbp, Dcaf11, Dcaf8, Dck, Dctn3,
Dcun1d3, Dcun1d4, Dcun1d5, Ddb1, Ddit3, Ddit4, Ddx10, Ddx17, Ddx21, Ddx27, Ddx28, Ddx31, Ddx42, Ddx49, Ddx5, Ddx50, Ddx52, Ddx54, Ddx56, Ddx59, Def6, Def8, Dennd3, Dennd4b, Derl2,
Dgat1, Dguok, Cit, Dhdds, Dhps, Dhrs7b, Dhx33, Dhx36, Dhx40, Dhx8, Diablo, Dido1, Dimt1, Dip2b, Dlec1, Dlg4, Dlgap2, Dlgap3, Dlgap4, Dlx2, Dlx6, Dmtf1, Dnajb1, Dnajb11, Dnajb12, Dnajb2,
Dnajb4, Dnajb5, Dnajb6, Dnajb9, Dnajc13, Dnmbp, Dnttip1, Doc2b, Dock5, Dock8, Dok7, Dolpp1, Dpm1, Dpp3, Dpysl5, Dqx1, Drc10, Drc5, Drd2, Drg2, Dscaml1, Dsn1, Dstyk, Dtx4, Dtymk,
Dus1l, Dus4l, Dusp1, Dusp14, Dusp23, Dusp3, Dusp4, Dusp5, Dusp7, Dvl1, Dvl2, Dyrk1a, Dyrk3, E2f1, E4f1, Ebag9, Ebf1, Ecd, Eef1a1, Eef1a2, Eef1d, Eef2, Efcab6, Efr3a, Eftud2,
Egf, Egr1, Egr3, Ehbp1l1, Ehd1, Ehd4, Ehf, Eif1, Eif2ak1, Eif2ak3, Eif2ak4, Eif2b2, Eif2d, Eif2s2, Eif3a, Eif3d, Eif3i, Eif3k, Eif4a1, Eif4a2, Eif4a3, Eif4b, Eif4ebp2, Eif5a, Eif6,
Elfn1, Elfn2, Elk4, Ell, Ell2, Elmo2, Elovl5, Emp3, Enpp5, Ensa, Entpd6, Eny2, Hlf, Epb41l2, Epha2, Epha4, Epha8, Epn1, Eppk1, Eral1, Ercc1, Ercc5, Ercc6, Ereg, Ergic1,
Eri1, Eri3, Erich1, Erlin2, Erp44, Errfi1, Espn, Esrp1, Esrra, Esyt2, Etf1, Etnk1, Etnk2, Etv3, Evi5, Evpl, Exd2, Exo1, Exoc2, Exoc6b, Exosc7, Exosc9, Ext1, Fadd, Fads1,
Fads2, Fah, Fahd2a, Fam111a, Fam114a2, Fam117a, Fam131a, Fam135b, Fam174a, Fam184b, Fam53a, Fam72a, Fam76a, Fam76b, Fancd2, Far1, Farsa, Fastk, Fastkd2, Fau, Fbf1, Fbl, Fbll1, Fbxl20, Fbxl6,
Fbxl7, Fbxo3, Fbxo32, Fbxo33, Fbxo38, Fbxo4, Fbxo42, Fbxo47, Fbxo48, Fbxw2, Fbxw9, Fcgrt, Fchsd2, Fdft1, Fdxacb1, Fdxr, Fem1a, Fgfr3, Ficd, Fis1, Fiz1, Fkbp11, Fkbp2, Fkbp7, Fkbpl,
Flad1, Flnb, Flrt1, Flt4, Fmc1, Fmn1, Fmnl3, Fn1, Fnbp4, Fnip1, Fos, Fosb, Fosl2, Foxd1, Foxk2, Foxo1, Foxo3, Foxred1, Frat1, Frat2, Frmd5, Frzb, Fscn1, Fth1, Ftsj1,
Fxr2, Fyco1, Fyn, Fzd5, Fzd7, G3bp1, Gaa, Gak, Gale, Galnt10, Galnt11, Galnt7, Galnt9, Galr3, Gan, Gapdh, Gar1, Garnl3, Gatad2a, Gbf1, Gcc1, Gcdh, Gcnt1, Gdf15, Gdi1,
Gdi2, Gdnf, Gem, Gemin6, Gfra1, Gga1, Ggps1, Ghitm, Gins2, Gipc1, Git1, Git2, Gk5, Gldc, Gle1, Gli2, Gli3, Glis3, Glo1, Glp1r, Glp2r, Glra1, Gls, Gltp, Glyctk,
Gmeb2, Gmfb, Gmnn, Gmppb, Gna11, Gna12, Gnb2, Gng7, Gngt2, Golga1, Golga7, Golga7b, Golph3, Gosr1, Gosr2, Gpam, Gpbp1, Gpr146, Gpr155, Gpr179, Gpr3, Gpr84, Gprc5c, Gprc5d, Gps2,
Gramd4, Grb2, Grid2ip, Grpel1, Grsf1, Grwd1, Gsdmd, Gsk3a, Gsk3b, Gspt1, Gstcd, Gsto2, Gtf2e1, Gtf2e2, Gtf2f1, Gtf2h3, Gtf2h4, Gtf2h5, Gtf3c2, Gtpbp1, Gtpbp10, Gtpbp2, Gtpbp4, Guf1, Guk1,
Hacl2, Hagh, Harbi1, Has2, Haus2, Haus5, Haus6, Hbs1l, Hcfc1r1, Hdac11, Hdac5, Hdac7, Hddc3, Hdhd3, Hdlbp, Heca, Hectd2, Herc2, Herpud2, Hexim1, Hexim2, Hgs, Hic1, Hic2, Hinfp,
Hint3, Hjurp, Hk2, Hltf, Hmbs, Hmgb1, Hmgcr, Hmgcs2, Hmgn1, Hnrnpa0, Hnrnpa2b1, Hnrnpa3, Hnrnpf, Hnrnph1, Hnrnpl, Hnrnpm, Hnrnpu, Hnrnpul1, Hnrnpul2, Homer1, Cpd, Homez, Hoxb13, Hoxb4, Hoxb9,
Hoxc10, Hps1, Hps5, Hps6, Hpse2, Hrh3, Hrk, Hs3st1, Hsd11b2, Hsd17b12, Hsp90ab1, Hspa4, Hspa5, Hspa8, Hspb7, Hspe1, Hspg2, Htatsf1, Htr5a, Htt, Hyou1, Dap, Ica1, Id1, Idh3a,
Idi1, Ier2, Iffo2, Ifrd1, Ifrd2, Ift122, Ift140, Ift172, Ift20, Ift38, Ift52, Ift57, Igfbp6, Igsf9b, Ik, Il15ra, Ilf3, Immt, Impa2, Incenp, Ing1, Ing3, Ing4, Ing5, Inpp4a,
Inpp5a, Insig1, Ints3, Ipo11, Ipo9, Iqgap2, Iqsec1, Iqsec3, Irf1, Irgq, Irx5, Isca1, Iscu, Isl2, Isy1, Itfg2, Itga2b, Itgb3, Itln1, Itm2c, Itpk1, Itpkc, Itprip, Itsn1, Izumo1,
Jak1, Jarid2, Jazf1, Jmjd6, Jmy, Josd1, Josd2, Junb, Jund, Jup, Kank1, Kat5, Katna1, Kcnab2, Kcnab3, Kcne1, Kcnh8, Kcnip4, Kcnk18, Kcnk3, Kcnq2, Kcnq5, Kcp, Kctd11, Kctd20,
Kdelr2, Kdelr3, Kdm2b, Kdm2a, Kdm4a, Kdm4b, Kdm5b, Kdm6b, Kdsr, Khk, Khsrp, Kif11, Kif15, Kif17, Kif18a, Kif1b, Kif21b, Kif2c, Kif5c, Kifc1, Kl, Klf10, Klf2, Klf6, Klf7,
Klf9, Klhdc10, Klhdc2, Klhdc3, Klhdc4, Klhl12, Klhl15, Klhl26, Kntc1, Kpna2, Kpnb1, Kptn, Krr1, Krt14, Krt15, Krt75, Krt77, Krt86, Ksr1, Ksr2, L1cam, L2hgdh, L3mbtl2, Lama3, Lancl1,
Lancl2, Lap3, Laptm4b, Larp4, Larp7, Lars2, Layn, Lclat1, Lcmt1, Lcorl, Lct, Ldha, Dld, Lemd3, Leng8, Leng9, Letm2, Lfng, Lgals1, Lgals9, Lgr5, Lhfpl4, Lhx1, Lhx3, Lig3,
Lima1, Limk1, Lin7c, Lipa, Lipc, Lipe, Lipn, Llgl2, Lman2l, Lmbr1, Lmbr1l, Lmbrd1, Lmf1, Lmo4, Lmtk2, Lonp1, Lpp, Lrguk, Lrp11, Lrp6, Lrpap1, Lrrc14, Lrrc59, Lrriq3, Lrtm2,
Lsm11, Lsm12, Lsm2, Ltbp1, Ltbp3, Ltc4s, Lyar, Lyrm7, Lyst, Lzts2, Mad1l1, Madd, Maea, Maf, Maf1, Maff, Mafk, Bap1, Magoh, Magohb, Maml1, Man2b2, Manba, Maneal, Map1lc3a,
Map1lc3b, Map2k1, Map2k3, Map2k4, Map3k10, Map3k11, Map3k14, Map3k3, Map3k7, Map3k9, Mapk1, Mapk11, Mapk13, Mapk7, Mapk8, Mapk8ip1, Mapk8ip2, Mapkapk2, Mapkapk5, Mapre1, Ebf3, Mapre3, Mastl, Mat2a, Mbd6, Mbip,
Mccc2, Mcm3ap, Mcm4, Mcm5, Mcm7, Mcm9, Mcoln2, Mcrs1, Mcts2, Mdc1, Mdga1, Mdh1, Mdh2, Mdm4, Mdn1, Mecom, Mecr, Med20, Med21, Med27, Med30, Med6, Med9, Mef2d, Megf8,
Men1, Mepce, Mettl1, Mettl14, Mex3c, Mfn2, Mga, Mgrn1, Mib2, Micall1, Mid1, Midn, Mink1, Mkks, Mlec, Mlf1, Mlf2, Mllt1, Mlxip, Mmab, Mmachc, Mmd, Mmp9, Mnt, Mogat1,
Morf4l1, Morf4l2, Mov10l1, Mpg, Mphosph6, Mpped1, Mpv17, Mpzl3, Mrgprf, Mrm1, Mrpl10, Mrpl12, Mrpl16, Mrpl18, Mrpl2, Mrpl21, Mrpl28, Mrpl34, Mrpl37, Mrpl4, Mrpl47, Mrpl50, Mrpl55, Mrps17, Mrps23,
Mrps28, Msh2, Mtf1, Mthfd1l, Mthfd2, Mthfd2l, Mthfsd, Mtmr4, Mtss1, Mttp, Muc19, Muc5b, Muc6, Mul1, Mus81, Mutyh, Mxd1, Mxd4, Mxi1, Myadm, Mybl1, Myh1, Myh10, Myh7b, Myh9,
Myl6, Mynn, Myo10, Myo16, Myo18a, Myo18b, Myo19, Myo1b, Myo1c, Myo3b, Myof, N4bp2l2, Nab2, Naga, Nagk, Nanos1, Nans, Nap1l4, Napa, Nars2, Nat10, Nat14, Nav1, Nav2, Nbeal1,
Ncapd3, Ncapg2, Ncaph, Ncaph2, Ncf4, Nck2, Ncor2, Ndc80, Ndel1, Ndrg1, Ndrg4, Ndufa10, Ndufa6, Ndufb2, Ndufb6, Ndufs6, Ndufs7, Ndufv1, Necap1, Nedd1, Nek1, Nek11, Nek7, Nell2, Neu1,
Neurl4, Neurod4, Nf1, Nfasc, Nfatc2ip, Nfe2l1, Nrf1, Nfil3, Nfkb2, Nfkbib, Nfkbid, Nfkbie, Nfkbiz, Nfx1, Nfxl1, Nfyb, Nipa2, Nipal1, Nipal2, Nipsnap3a, Nkiras1, Nktr, Nle1, Nlk, Nme1, Nme3,
Nmt1, Noc4l, Myc, Nol4, Nol6, Nol9, Nolc1, Nop14, Nop58, Nos1, Nos2, Notch2, Npas4, Npat, Npdc1, Nphp1, Npm1, Nppb, Nptn, Nr2c1, Nr4a1, Nr4a2, Tec, Sf1, Nr6a1,
Nrap, Nrbp1, Nrip1, Nsf, Nsmce2, Nt5c2, Ntm, Nuak2, Nub1, Nubp2, Nubpl, Nucks1, Nudcd2, Nudcd3, Nudt15, Nudt19, Nufip2, Nup133, Nup153, Nup155, Nup160, Nup214, Nup50, Nup54, Nup98,
Nus1, Nxf1, Nxn, Nxt1, Oat, Oaz1, Ocel1, Ociad1, Odf2, Odf2l, Ogdh, Ogfod2, Ogfr, Olfm2, Omg, Onecut3, Opa3, Orai1, Ormdl3, Osbp, Osbp2, Osbpl2, Osbpl9, Osgepl1, Osgin2,
Ostm1, Otof, Otop2, Otud4, Otud5, Otud6b, Ovca2, Oxct1, Oxr1, Oxt, P4ha2, P4hb, Pabpc1, Pacrgl, Pacsin2, Paf1, Pafah1b1, Paip2, Pak1ip1, Pamr1, Pank4, Papola, Papss1, Pard3b, Pard6a,
Pard6b, Parn, Parva, Parvb, Pask, Pawr, Paxip1, Pcbp2, Pcf11, Pcid2, Pcif1, Pcmtd1, Pcna, Pcnp, Pcnt, Pcyt1a, Pcyt2, Pdcd11, Pdcl3, Pde10a, Pde1b, Pde4a, Pde4dip, Pde8a, Pdlim4,
Pdp2, Pdxk, Pdzd8, Pdzrn3, Pecr, Pef1, Peg3, Peli1, Pelp1, Pepf, Per1, Pex10, Pex12, Pex13, Pex3, Pex5, Pfas, Pfkfb2, Pgam1, Pgd, Pigf, Pgrmc2, Phactr1, Phf10, Phf12,
Phf20, Phf20l1, Phf21b, Phip, Phlda3, Phlpp1, Phospho1, Pi4k2a, Pias4, Pick1, Pigg, Pigo, Pigp, Pigq, Pik3ap1, Pik3c2a, Pik3c3, Pik3ip1, Pik3r1, Pik3r4, Pip4k2b, Pisd, Pitpna, Pitpnm3, Pja1,
Pja2, Pkd1l2, Pkn3, Pkp1, Pla2g4e, Pla2g6, Plaa, Plb1, Plekha1, Plekha4, Plekha6, Plekhf2, Plekhg5, Plekhh3, Plekhm1, Plekhm3, Plk2, Plk3, Plk4, Plod3, Plrg1, Plxdc1, Plxna4, Plxnb1, Plxnb2,
Pmaip1, Pmepa1, Pmvk, Pnkd, Pnlip, Pnn, Pnpla1, Pnpla3, Pnpla8, Pofut2, Pogz, Pola2, Polb, Pold2, Pold4, Polg, Polg2, Poll, Poln, Polr1b, Polr2a, Polr2k, Polr3e, Pom121, Pon3,
Pop4, Ppan, Ppard, Pphln1, Ppia, Ppig, Ppil4, Ppm1a, Ppm1d, Ppm1e, Ppp1cb, Ppp1r10, Ppp1r11, Ppp1r12b, Ppp1r12c, Ppp1r15b, Ppp1r16a, Ppp1r16b, Ppp1r3c, Ppp1r9b, Ppp2ca, Ppp2r2a, Ppp2r2d, Ppp2r5a, Ppp2r5b,
Ppp2r5c, Ppp4c, Ppp4r2, Ppp6c, Ppwd1, Pramel12, Prdm4, Prdm9, Preb, Prex1, Prkab1, Prkaca, Prkacb, Prkag1, Prkag2, Prkcb, Prkcsh, Prkrip1, Prlr, Prmt1, Prnp, Proc, Prom1, Prpf31, Prpf38a,
Prpf38b, Prpf4, Prpf40a, Prpf6, Prpf8, Prph, Prpsap1, Prr11, Prr13, Prr16, Prr7, Prune2, Psd, Psd4, Pskh1, Psma1, Psmb1, Psmb2, Psmb6, Psmb8, Psmd14, Psmd3, Psmd4, Psme3, Psme4,
Psph, Ptbp1, Pten, Ptf1a, Ptms, Ptov1, Ptp4a1, Ptp4a3, Ptpdc1, Ptpmt1, Ptpn1, Ptpn11, Ptpn3, Ptpn5, Ptpra, Ptprj, Ptprk, Ptprn, Ptprs, Ptprt, Ptrh1, Puf60, Purb, Pwp1, Pxmp4,
Qdpr, Qtgal, R3hdm1, Rab11a, Rab11b, Rab11fip3, Rab11fip4, Rab11fip5, Rab18, Rab21, Rab2b, Rab35, Rab3gap1, Rab40b, Rab40c, Rab5a, Rab5b, Rab5c, Rab8a, Rab8b, Rabac1, Rabepk, Rabgap1, Racgap1, Rad17,
Rad18, Rad21, Rad23a, Rad51c, Rad54b, Rae1, Rai1, Rai14, Raly, Ranbp2, Ranbp6, Rangap1, Rap1b, Rap1gap, Rap2a, Rapgef3, Rapgef6, Rara, Rasal1, Rasgrf2, Rassf1, Rassf2, Rbbp5, Rbl1, Rbm14,
Rbm15, Rbm18, Rbm22, Rbm38, Rbm42, Rbm4b, Rbms3, Rbpj, Rbpms2, Rbx1, Rccd1, Rce1, Rchy1, Rcl1, Rdh13, Reep6, Rel, Rela, Relb, Reln, Relt, Rere, Rfc4, Rfk, Rfx1,
Rfx2, Rfx3, Rfx5, Rgs2, Rgs9, Rheb, Rhebl1, Rhob, Rhobtb1, Rhpn1, Rhpn2, Ric8b, Ring1, Riok2, Ripk4, Rmnd5a, Rnaseh1, Rnaseh2c, Rnd1, Rnf10, Rnf122, Rnf139, Rnf141, Rnf169, Rnf19a,
Rnf20, Rnf216, Rnf4, Rnf41, Rnf44, Rnf5, Rnf7, Rnft2, Rnmt, Rnps1, Rpl10a, Rpl13, Rpl13a, Rpl18, Rpl19, Rpl21, Rpl23, Rpl24, Rpl26, Rpl27, Rpl27a, Rpl28, Rpl29, Rpl3, Rpl32,
Rpl34, Rpl37, Rpl37a, Rpl9, Rplp0, Rplp2, Rpp14, Rpp25, Rpp30, Rpp38, Rprd1a, Rprd1b, Rprd2, Rps11, Rps13, Rps16, Rps18, Rps19, Rps2, Rps27, Rps29, Rps6kb2, Rps9, Rptor, Rpusd2,
Rrm1, Rrn3, Rrp1, Rrp12, Rrp1b, Rrp7a, Rrs1, Rsl1d1, Rtbdn, Rtel1, Rundc3a, Runx1, Rxfp1, S1pr2, Sack1h, Safb2, Sall4, Samd14, Samhd1, Samm50, Sap30, Sap30bp, Sar1a, Satb1, Sav1,
Scaf1, Scfd2, Scg2, Scgn, Sclt1, Scn2b, Scn8a, Sco2, Scpep1, Scrib, Scrt1, Scube1, Scx, Scyl2, Sdcbp, Sdhb, Sdhc, Sdk2, Sdsl, Sec14l1, Sec22a, Sec23b, Sec24a, Sec61a1, Sec61g,
Secisbp2, Sel1l, Selplg, Sema3b, Sema4c, Sema4g, Sema5a, Senp2, Senp3, Serinc3, Serpinb13, Sertad2, Sesn2, Setx, Sez6l, Wbp4, Sap130, Sf3b5, Sfi1, Sft2d1, Sfxn3, Sgms1, Sgsm3, Sgta, Sh2d3c,
Sh3bp5l, Sh3pxd2a, Sh3rf3, Sh3tc1, Sharpin, Shmt1, Shq1, Siah2, Sidt2, Siglec1, Sik1, Sil1, Sin3a, Siral2, Skil, Slain2, Slbp, Slc11a2, Slc12a5, Slc16a13, Slc16a3, Slc16a8, Rfc1, Slc19a1, Slc1a4, Slc22a5,
Slc25a1, Slc25a13, Slc25a16, Slc25a25, Slc25a26, Slc25a28, Slc25a29, Slc25a3, Slc25a33, Slc25a36, Slc25a39, Slc25a4, Slc27a1, Slc28a2, Slc2a1, Slc2a5, Slc2a9, Slc30a9, Slc31a1, Slc31a2, Slc32a1, Slc35b1, Slc35e1, Slc35e4, Slc35f5,
Slc38a10, Slc38a12, Slc38a2, Slc39a11, Slc39a13, Slc39a14, Slc39a3, Slc3a2, Slc41a1, Slc41a2, Slc43a2, Slc46a1, Slc4a11, Rft1, Slc61a1, Slc6a12, Slc6a13, Slc6a6, Slc75a1, Slc7a6os, Slc8a3, Slc9a1, Slco5a1, Slit3, Smarcc1,
Smc3, Smc4, Smchd1, Smndc1, Smo, Smox, Smpd4, Smtn, Smu1, Smug1, Smurf1, Smyd4, Snap23, Snap25, Snapc1, Snapc5, Snd1, Snf8, Snrpa, Snrpc, Snrpe, Snrpg, Snx16, Snx17, Snx21, Soat1,
Socs3, Socs7, Sod2, Sorcs1, Sorcs2, Sox10, Sox12, Sp1, Sp100, Sp110, Sp3, Spag4, Spag5, Spag7, Spag9, Spata19, Spata2, Spata7, Spcs3, Spdyaos, Spem1, Spire2, Spock1, Spock2, Spred2,
Spryd3, Sptlc1, Spty2d1, Src, Srd5a3, Add1, Srebf1, Srebf2, Srp19, Srp68, Srpk1, Srrd, Srrm1, Srrm2, Srrt, Ssr1, Sst, Ssu72, St3gal1, Stac2, Stac3, Stard3nl, Stat3, Stat5a, Stat5b, Stau1,
Stim2, Stip1, Stk11, Stk16, Stk24, Stk32b, Stk38l, Stk4, Stmn2, Strap, Stt3a, Stx16, Stx18, Stx1a, Stxbp4, Sufu, Sugt1, Sulf2, Sult4a1, Supt5, Supv3l1, Suv39h2, Svop, Swap70, Syk,
Syn3, Syne2, Syngr2, Syt2, Syt7, Syvn1, Tac4, Tacc3, Taf10, Taf11, Taf13, Taf1d, Taf2, Taf4b, Taf6l, Taf7, Taok2, Tap1, Tapt1, Tarbp2, Tas1r3, Tasp1, Tatdn1, Tax1bp1, Tax1bp3,
Tbc1d10a, Tbc1d10b, Tbc1d15, Tbc1d17, Tbc1d22a, Tbc1d23, Tbc1d7, Tbc1d9b, Tbcc, Tbcd, Tbkbp1, Tbl3, Tbp, Tbrg4, Tbxa2r, Tcf25, Tcf7l2, Tcirg1, Tcp11l2, Tdg, Tdrd1, Tead1, Tead3, Tef, Tekt1,
Telo2, Tesc, Tesk1, Tex14, Tex2, Tfdp1, Tfdp2, Tfip11, Tgfbrap1, Tgoln2, Thada, Thoc1, Thsd4, Thsd7b, Thumpd1, Tiam1, Tigd3, Timm17a, Timm22, Timm44, Timm50, Timm9, Timp3, Tinf2, Tiprl,
Tjap1, Tjp3, Tle2, Tle3, Tle4, Tle6, Tm9sf3, Tm9sf4, Tmbim6, Tmcc2, Tmed2, Tmed4, Tmem107, Tmem120b, Tmem125, Tmem132e, Tmem147, Tmem14c, Tmem165, Tmem170b, Tmem182, Tmem183a, Tmem184b, Tmem198, Tmem214,
Tmem218, Tmem219, Tmem222, Tmem39a, Tmem60, Tmem86a, Tmem9, Tmem92, Tmem97, Tmem98, Tmprss6, Tmtc2, Tmtc4, Tmub2, Tnfaip8l1, Tnfrsf12a, Tnfrsf21, Tnip2, Tnks2, Tnpo3, Tnrc6b, Tnrc6c, Tob1, Tob2, Tomm40,
Tomm6, Top1, Top2b, Topbp1, Topors, Tox2, Tpd52l2, Tpm4, Tpp2, Tpr, Tpst2, Tpt1, Tra2a, Tra2b, Traf4, Traf7, Trap1, Trappc6a, Trappc9, Triap1, Trib1, Trim26, Trim39, Trim41, Trim45,
Trim7, Trio, Triobp, Trip12, Trip6, Trmt112, Trmt2a, Trmt5, Trmt6, Trmt61a, Trnt1, Troap, Trpc4, Trpc4ap, Trpm3, Trpv4, Trrap, Trub1, Tsc1, Tsc22d2, Tsg101, Tsga10, Tspyl1, Tspyl4, Tssc4,
Ttbk2, Ttc1, Ttc14, Ttc19, Ttc38, Ttll1, Ttll5, Ttll9, Ttn, Ttpal, Ttyh3, Tuba1a, Tuba1b, Tuba1c, Tubb2a, Tubgcp2, Tubgcp6, Tulp4, Tut1, Twf1, Txn2, Txndc5, Txndc9, Txnl4b, Txnrd2,
Tysnd1, Tyw1, Tyw2, U2af1, U2af1l4, Uap1, Uba2, Uba6, Ubac1, Ubap1, Ubap2, Ubb, Ubc, Ube2b, Ube2c, Ube2f, Ube2h, Ube2i, Ube2j1, Ube2n, Ube2o, Ube2s, Ube2v1, Ube2v2, Ube2w,
Ube3c, Ube4a, Ubl3, Ubn1, Ubn2, Ubqln1, Ubr4, Ubtf, Ubxn4, Uchl5, Ufsp1, Ufsp2, Ugdh, Uhrf1, Uhrf2, Ulk2, Umodl1, Umps, Unc13a, Unc50, Unc5a, Unc5b, Unk, Uqcrc2, Uqcrfs1,
Uqcrq, Uso1, Usp13, Usp15, Usp19, Usp2, Usp22, Usp25, Usp30, Usp32, Usp36, Usp38, Usp48, Usp49, Usp53, Usp6nl, Usp8, Uspl1, Utp15, Utp18, Utp3, Uvrag, Vamp3, Vapa, Vcp,
Vdr, Vezf1, Vgf, Vma22, Vps13b, Vps13d, Vps18, Vps25, Vps28, Vps37a, Vps37b, Vps37c, Vps4b, Vrk3, Vstm2l, Vtcn1, Wasf1, Wbp11, Wbp2, Wdfy2, Wdr1, Wdr18, Wdr4, Wdr43, Wdr44,
Wdr48, Wdr5, Wdr53, Wdr59, Wdr70, Wdr74, Wdr90, Wee1, Whrn, Wnk1, Wnt1, Wnt10a, Wnt8b, Wsb1, Wscd2, Wt1, Wwc1, Xab2, Xbp1, Xirp1, Xkr7, Xpnpep1, Xpnpep3, Xpo1, Xpot,
Xrcc1, Rad51, Xrcc3, Xrcc6, Xrn1, Yeats2, Yif1a, Yipf5, Yipf6, Ykt6, Ypel4, Ythdc1, Ythdf3, Ywhae, Ywhag, Ywhaq, Ywhaz, Yy1, Zbed4, Zbtb39, Zbtb4, Zbtb5, Zbtb7a, Zc3h10, Zc3h13,
Zc3h18, Zc3h3, Zc3h7a, Zcchc17, Zcchc2, Zcchc9, Zcrb1, Zcwpw1, Zdhhc13, Zdhhc24, Zdhhc4, Zdhhc5, Zer1, Zfand2a, Zfand2b, Zfand5, Zfat, Zfc3h1, Pex1, Zfp36l2, Zfp41, Zfp91, Zfpl1, Zfr, Zfr2,
Zfyve1, Zfyve27, Zfyve28, Zhx2, Zmat5, Zmiz1, Zmym5, Znfx1, Znhit3, Zranb3, Sp2, Zscan2, Zscan20, Zscan21, Zscan22, Zswim6, Zwilch, Zwint, Zyx, Zzef1

Gene set: CREB1 20920259 ChIP-Seq GC1-SPG Mouse
Study: PMID:20920259
